low-affinity IgG receptor activity (GO:0019772)
Homo sapiens, miEAA, GO Annotations indirect mature

microRNAs (1):
- hsa-miR-18a-5p
